# external oblique muscle

Organism: Mus musculus
Source: Alliance of Genome Resources curated wild-type expression
Aspect: anatomical structure

Genes expressed here (5):
- Tpm1 (tropomyosin 1, alpha): (TS28, western) PMID:9400381
- Plp1 (proteolipid protein (myelin) 1): (TS23, immunohistochemistry) PMID:15139298
- Tmem14c (transmembrane protein 14C): (TS23, RNA in situ) PMID:21267068
- Tpm2 (tropomyosin 2, beta): (TS28, western) PMID:9400381
- Pygm (muscle glycogen phosphorylase): (TS23, RNA in situ) PMID:21267068

Identifier: EMAPA:18162
Parent terms: is a oblique abdominal muscle
